positive regulation of transcription of Notch receptor target
Homo sapiens, miEAA, miRPathDB GO Biological process mature

microRNAs (7):
- hsa-miR-200c-3p
- hsa-miR-200b-3p
- hsa-miR-543
- hsa-miR-140-5p
- hsa-miR-4693-5p
- hsa-miR-30a-3p
- hsa-miR-146a-5p
